Organism: Homo sapiens
Source: Gene Ontology annotations
Aspect: biological process
Evidence codes: IEA electronic annotation; ISS sequence or structural similarity

Genes annotated directly (3):
- NANOS2 (nanos C2HC-type zinc finger 2): involved in, ISS; IEA
- PIWIL2 (piwi like RNA-mediated gene silencing 2): involved in, ISS; IEA
- ZIC3 (Zic family zinc finger 3): involved in, IEA

GO term: germ-line stem cell population maintenance
Any process by which an organism or tissue maintains a population of germ-line stem cells.
Identifier: GO:0030718
Parent terms: is a stem cell population maintenance
